Organism: Homo sapiens
Source: Enrichr library Orphanet Augmented 2021
Set type: genes associated with a disease
Resource: http://www.orphadata.org/

Genes (106):
- AARS2 (alanyl-tRNA synthetase 2, mitochondrial)
- AARSD1 (alanyl-tRNA synthetase domain containing 1)
- ABCF2 (ATP binding cassette subfamily F member 2)
- ACTL6A (actin like 6A)
- ADSL (adenylosuccinate lyase)
- AIMP2 (aminoacyl tRNA synthetase complex interacting multifunctional protein 2)
- ALKBH2 (alkB homolog 2, alpha-ketoglutarate dependent dioxygenase)
- ANAPC7 (anaphase promoting complex subunit 7)
- APTX (aprataxin)
- BCS1L (BCS1 ubiquinol-cytochrome c reductase complex chaperone)
- BYSL (bystin like)
- C1QBP (complement C1q binding protein)
- CCT8 (chaperonin containing TCP1 subunit 8)
- CIAPIN1 (cytokine induced apoptosis inhibitor 1)
- CSTF2 (cleavage stimulation factor subunit 2)
- DAP3 (death associated protein 3)
- DDX56 (DEAD-box helicase 56)
- DPH2 (diphthamide biosynthesis 2)
- DRG1 (developmentally regulated GTP binding protein 1)
- DTYMK (deoxythymidylate kinase)
- EBNA1BP2 (EBNA1 binding protein 2)
- EEF2KMT (eukaryotic elongation factor 2 lysine methyltransferase)
- EFTUD2 (elongation factor Tu GTP binding domain containing 2)
- EIF2B1 (eukaryotic translation initiation factor 2B subunit alpha)
- EIF2B2 (eukaryotic translation initiation factor 2B subunit beta)
- EIF2B3 (eukaryotic translation initiation factor 2B subunit gamma)
- EIF2B4 (eukaryotic translation initiation factor 2B subunit delta)
- EIF2B5 (eukaryotic translation initiation factor 2B subunit epsilon)
- EIF3B (eukaryotic translation initiation factor 3 subunit B)
- EIF3I (eukaryotic translation initiation factor 3 subunit I)
- ELAC2 (elaC ribonuclease Z 2)
- ELP6 (elongator acetyltransferase complex subunit 6)
- EXOSC2 (exosome component 2)
- EXOSC7 (exosome component 7)
- FARSB (phenylalanyl-tRNA synthetase subunit beta)
- FASTKD4 (FASTK mitochondrial RNA regulator 4)
- FLAD1 (flavin adenine dinucleotide synthetase 1)
- FTSJ3 (FtsJ RNA 2'-O-methyltransferase 3)
- GART (phosphoribosylglycinamide formyltransferase, phosphoribosylglycinamide synthetase, phosphoribosylaminoimidazole synthetase)
- GPN1 (GPN-loop GTPase 1)
- GRWD1 (glutamate rich WD repeat containing 1)
- GTPBP4 (GTP binding protein 4)
- HARS1 (histidyl-tRNA synthetase 1)
- IDH3B (isocitrate dehydrogenase (NAD(+)) 3 non-catalytic subunit beta)
- ILF2 (interleukin enhancer binding factor 2)
- IMMT (inner membrane mitochondrial protein)
- IMP4 (IMP U3 small nucleolar ribonucleoprotein 4)
- IMPDH2 (inosine monophosphate dehydrogenase 2)
- KARS1 (lysyl-tRNA synthetase 1)
- LAS1L (LAS1 like ribosome biogenesis factor)
- MARS1 (methionyl-tRNA synthetase 1)
- MRM2 (mitochondrial rRNA methyltransferase 2)
- MRM3 (mitochondrial rRNA methyltransferase 3)
- MRPL11 (mitochondrial ribosomal protein L11)
- MRPL21 (mitochondrial ribosomal protein L21)
- MRPL37 (mitochondrial ribosomal protein L37)
- MRPL58 (mitochondrial ribosomal protein L58)
- MRPL9 (mitochondrial ribosomal protein L9)
- MRPS15 (mitochondrial ribosomal protein S15)
- MRPS18B (mitochondrial ribosomal protein S18B)
- MRPS27 (mitochondrial ribosomal protein S27)
- MRPS7 (mitochondrial ribosomal protein S7)
- MRTO4 (MRT4 homolog, ribosome maturation factor)
- NAT10 (N-acetyltransferase 10)
- NHP2 (NHP2 ribonucleoprotein)
- NOC2L (NOC2 like nucleolar associated transcriptional repressor)
- NOP16 (NOP16 nucleolar protein)
- NOP2 (NOP2 nucleolar protein)
- NOP56 (NOP56 ribonucleoprotein)
- NUP85 (nucleoporin 85)
- PA2G4 (proliferation-associated 2G4)
- PDCD2L (programmed cell death 2 like)
- PES1 (pescadillo ribosomal biogenesis factor 1)
- PMPCA (peptidase, mitochondrial processing subunit alpha)
- POLR1C (RNA polymerase I and III subunit C)
- PPIH (peptidylprolyl isomerase H)
- PPM1G (protein phosphatase, Mg2+/Mn2+ dependent 1G)
- PRMT5 (protein arginine methyltransferase 5)
- PRPF4 (pre-mRNA splicing tri-snRNP complex factor PRPF4)
- PSMB2 (proteasome 20S subunit beta 2)
- PSMC3 (proteasome 26S subunit, ATPase 3)
- PSMD8 (proteasome 26S subunit, non-ATPase 8)
- PWP1 (PWP1 homolog, endonuclein)
- RAE1 (ribonucleic acid export 1)
- RAN (RAN, member RAS oncogene family)
- RNASEH2A (ribonuclease H2 subunit A)
- RRP9 (ribosomal RNA processing 9, U3 small nucleolar RNA binding protein)
- SAAL1 (serum amyloid A like 1)
- SAE1 (SUMO1 activating enzyme subunit 1)
- SAMM50 (SAMM50 sorting and assembly machinery component)
- SF3A3 (splicing factor 3a subunit 3)
- SNRPA1 (small nuclear ribonucleoprotein polypeptide A')
- SNRPC (small nuclear ribonucleoprotein polypeptide C)
- SNRPD2 (small nuclear ribonucleoprotein D2 polypeptide)
- STIP1 (stress induced phosphoprotein 1)
- STOML2 (stomatin like 2)
- TSR1 (TSR1 ribosome maturation factor)
- TTC4 (tetratricopeptide repeat domain 4)
- TUFM (Tu translation elongation factor, mitochondrial)
- TWNK (twinkle mtDNA helicase)
- UTP14A (UTP14A small subunit processome component)
- UTP4 (UTP4 small subunit processome component)
- WDR46 (WD repeat domain 46)
- WDR77 (WD repeat domain 77)
- YARS2 (tyrosyl-tRNA synthetase 2)
- ZC3HC1 (zinc finger C3HC-type containing 1)

Gene set: Ovarioleukodystrophy ORPHA:99853
